microRNA set: small RNA loading onto RISC
Species: Mus musculus
Database: miEAA, miRPathDB GO Biological process mature

microRNAs (3):
mmu-miR-369-3p, mmu-miR-374b-5p, mmu-miR-874-3p
